Organism: Drosophila melanogaster
Source: Gene Ontology annotations
Aspect: biological process
Evidence codes: IBA biological aspect of ancestor; IEA electronic annotation; IMP mutant phenotype; ISS sequence or structural similarity; TAS traceable author statement

Genes annotated directly (4):
- Srr (Serine racemase): involved in, IBA
- CG10184 (uncharacterized protein): involved in, IBA
- Tdh: involved in, IMP PMID:31313987; TAS PMID:36810287; IBA
- Gcat (Glycine C-acetyltransferase): involved in, IEA; ISS

GO term: L-threonine catabolic process
The chemical reactions and pathways resulting in the breakdown of L-threonine.
Identifier: GO:0006567
Synonyms: threonine breakdown; threonine catabolism; threonine degradation
Parent terms: is a L-threonine metabolic process; is a amino acid catabolic process; is a proteinogenic amino acid catabolic process
